Organism: Rattus norvegicus
Source: Rat Genome Database disease ontology annotations
Evidence codes: ISO sequence orthology; ISS sequence or structural similarity

Genes annotated directly (6):
- Col17a1 (collagen type XVII alpha 1 chain): ISO from ClinVar PMID:10577906; ISS from MouseDO | susceptibility, ISO PMID:7550320
- Itga6 (integrin subunit alpha 6): ISO PMID:9185503
- Itgb4 (integrin subunit beta 4): ISO from CTD PMID:7545057
- Lama3 (laminin subunit alpha 3): ISO from ClinVar PMID:10366601; ISO from CTD PMID:12915477; ISO PMID:8586427; 1 more
- Lamb3 (laminin subunit beta 3): ISO from CTD; ISO from ClinVar PMID:10577906 | susceptibility, ISO PMID:7698759
- Lamc2 (laminin subunit gamma 2): ISO from CTD; ISO from ClinVar PMID:11231327 | susceptibility, ISO PMID:8012393

Further genes annotated to more specific terms (5):
Galk1, Itga3, Plec, Myo6, Slc2a1

Disease: junctional epidermolysis bullosa
An epidermolysis bullosa that is characterized by recurrent blistering located in the lamina lucida of the basement membrane secondary to minor trauma, which can cause limited wounds, dehydration, electrolyte abnormalities, severe infection, among other issues, and has material basis in mutation in genes related to laminin 332, which strengthens the skin.
Identifier: DOID:3209
Synonyms: congenital junctional epidermolysis bullosa; epidermolysis bullosa junctionalis; epidermolysis bullosa progressiva; Herlitz's disease; Herlitz disease
Parent terms: is a epidermolysis bullosa
Child terms with annotated genes: junctional epidermolysis bullosa with pyloric atresia (5); junctional epidermolysis bullosa Herlitz type (5); junctional epidermolysis bullosa non-Herlitz type (5); Junctional Epidermolysis Bullosa 7, with Interstitial Lung Disease and Nephrotic Syndrome (1); Junctional Epidermolysis Bullosa 2C, Laryngoonychocutaneous (1)
